establishment of mitotic sister chromatid cohesion (GO:0034087)
Mus musculus, miEAA, GO Annotations indirect mature

microRNAs (2):
mmu-miR-19b-3p mmu-miR-301b-3p
